PMC4521181-oncsis201520x8.pdf-23-SON SON
Homo sapiens, Enrichr library Rummagene transcription factors

Study: PMC4521181
Set type: gene sets mined from supplementary tables of open-access papers
Resource: https://rummagene.com/

Genes (77):
- ACTA2 (actin alpha 2, smooth muscle)
- UBA1 (ubiquitin like modifier activating enzyme 1)
- TRAF3 (TNF receptor associated factor 3)
- KIF1C (kinesin family member 1C)
- LMNB2 (lamin B2)
- ALDH1A2 (aldehyde dehydrogenase 1 family member A2)
- DNAJC9 (DnaJ heat shock protein family (Hsp40) member C9)
- STON2 (stonin 2)
- SPRY4 (sprouty RTK signaling antagonist 4)
- GPR18 (G protein-coupled receptor 18)
- TAF9B (TATA-box binding protein associated factor 9b)
- SEPHS1 (selenophosphate synthetase 1)
- XXYLT1 (xyloside xylosyltransferase 1)
- SLC47A1 (solute carrier family 47 member 1)
- TBX2 (T-box transcription factor 2)
- ISM2 (isthmin 2)
- FAM107B (family with sequence similarity 107 member B)
- RIPPLY1 (ripply transcriptional repressor 1)
- THUMPD3 (THUMP domain 3 tRNA guanosine methyltransferase)
- MAP4K2 (mitogen-activated protein kinase kinase kinase kinase 2)
- RPL38 (ribosomal protein L38)
- TMCC1 (transmembrane and coiled-coil domain family 1)
- NTNG2 (netrin G2)
- PHLDB1 (pleckstrin homology like domain family B member 1)
- SNAPC1 (small nuclear RNA activating complex polypeptide 1)
- PRDM16 (PR/SET domain 16)
- RRN3P2 (RRN3 pseudogene 2)
- MB21D2 (Mab-21 domain containing 2)
- FBXO31 (F-box protein 31)
- NUP88 (nucleoporin 88)
- SRRM2 (serine/arginine repetitive matrix 2)
- DHX36 (DEAH-box helicase 36)
- FEM1B (fem-1 homolog B)
- FBXO11 (F-box protein 11)
- ADD3 (adducin 3)
- HIVEP2 (HIVEP zinc finger 2)
- EDEM1 (ER degradation enhancing alpha-mannosidase like protein 1)
- RBM34 (RNA binding motif protein 34)
- VAX2 (ventral anterior homeobox 2)
- NUMA1 (nuclear mitotic apparatus protein 1)
- CEP57 (centrosomal protein 57)
- HSD11B2 (hydroxysteroid 11-beta dehydrogenase 2)
- ALCAM (activated leukocyte cell adhesion molecule)
- MAL2 (mal, T cell differentiation protein 2)
- BDNF (brain derived neurotrophic factor)
- TSPAN32 (tetraspanin 32)
- EMSY (EMSY transcriptional repressor, BRCA2 interacting)
- SPARC (secreted protein acidic and cysteine rich)
- TMEM45B (transmembrane protein 45B)
- ETV3 (ETS variant transcription factor 3)
- KLHL18 (kelch like family member 18)
- ARB2A (ARB2 cotranscriptional regulator A)
- CLSTN2 (calsyntenin 2)
- RRN3 (RNA polymerase I transcription factor RRN3)
- PCGF5 (polycomb group ring finger 5)
- PLD6 (phospholipase D family member 6)
- IGF2BP1 (insulin like growth factor 2 mRNA binding protein 1)
- SLC47A2 (solute carrier family 47 member 2)
- FOXB1 (forkhead box B1)
- ZNF124 (zinc finger protein 124)
- ITIH3 (inter-alpha-trypsin inhibitor heavy chain 3)
- KAZN (kazrin, periplakin interacting protein)
- KANSL1L (KAT8 regulatory NSL complex subunit 1 like)
- SENP1 (SUMO specific peptidase 1)
- ZNF670 (zinc finger protein 670)
- POC5 (POC5 centriolar protein)
- ZNF136 (zinc finger protein 136)
- CRYGC (crystallin gamma C)
- CALML5 (calmodulin like 5)
- ADGRB3 (adhesion G protein-coupled receptor B3)
- ADAMTS5 (ADAM metallopeptidase with thrombospondin type 1 motif 5)
- CRKL (CRK like proto-oncogene, adaptor protein)
- SNAP25 (synaptosome associated protein 25)
- SLC22A16 (solute carrier family 22 member 16)
- FNDC3B (fibronectin type III domain containing 3B)
- CLASP1 (cytoplasmic linker associated protein 1)
- MAPK1IP1L (mitogen-activated protein kinase 1 interacting protein 1 like)
